retina morphogenesis in camera-type eye
Xenopus laevis, Gene Ontology annotations

The process in which the anatomical structure of the retina is generated and organized.

Identifier: GO:0060042
Synonyms: retina morphogenesis in camera-style eye; retinogenesis
Parent terms: is a anatomical structure morphogenesis; part of camera-type eye morphogenesis; part of retina development in camera-type eye
Child terms with annotated genes: retina layer formation (3); retinal bipolar neuron differentiation (1); embryonic retina morphogenesis in camera-type eye (2); camera-type eye photoreceptor cell differentiation (1)
Aspect: biological process
Evidence codes: IEA electronic annotation; IMP mutant phenotype

Genes annotated directly (2):
- prox1.L (prospero homeobox 1 L homeolog): acts upstream of or within, IEA
- hes2.L (hes family bHLH transcription factor 2 L homeolog): acts upstream of or within, IMP PMID:17008450

Further genes annotated to more specific terms (5):
- ctnnb1.S (catenin beta 1 S homeolog)
- foxn4.S (forkhead box N4 S homeolog)
- lhx1.L (LIM homeobox 1 L homeolog)
- nde1.S (nudE neurodevelopment protein 1 S homeolog)
- vsx1.L (visual system homeobox 1 L homeolog)
